Organism: Xenopus laevis
Source: Gene Ontology annotations
Aspect: biological process
Evidence codes: ISS sequence or structural similarity

Genes annotated directly (1):
- sox9.S (SRY-box 9 S homeolog): acts upstream of or within, ISS

Further genes annotated to more specific terms (1):
- etfbkmt.S (electron transfer flavoprotein subunit beta lysine methyltransferase S homeolog)

GO term: negative regulation of fatty acid oxidation
Any process that stops, prevents, or reduces the frequency, rate or extent of fatty acid oxidation.
Identifier: GO:0046322
Synonyms: down regulation of fatty acid oxidation; down-regulation of fatty acid oxidation; downregulation of fatty acid oxidation
Parent terms: is a negative regulation of fatty acid metabolic process; is a regulation of fatty acid oxidation
Regulates: negatively regulates fatty acid oxidation
Child terms with annotated genes: negative regulation of fatty acid beta-oxidation (1)
